Organism: Homo sapiens
Source: Harmonizome dataset GO Biological Process Annotations 2015
Set type: biological process

Genes (8):
NR1D1, KAT2B, PPARA, GCG, FOXO1, NCOR2, KAT2A, WDR5

Set: regulation of cellular ketone metabolic process by regulation of transcription from rna polymerase ii promoter
Any process that modulates the frequency, rate or extent of a cellular ketone metabolic process by modulating the frequency, rate or extent of transcription from an RNA polymerase II promoter. (Gene Ontology, GO_0072364)
Link: http://amigo.geneontology.org/amigo/term/GO:0072364
